NR1I2 mouse
Mus musculus, Enrichr library TRRUST Transcription Factors 2019

Set type: curated targets of a transcription factor
Resource: https://www.grnpedia.org/trrust/

Genes (12):
Akr1b7 Cdkn1a Cyp24a1 Cyp2b10 Cyp2c29 Cyp3a11 Cyp3a41a E2f1 Insig1 Msx2 Ppara Cd36
